Structure: muscle layer of cervix uteri
Species: Mus musculus
Database: Alliance of Genome Resources curated wild-type expression
Identifier: EMAPA:29931
Parent terms: part of cervix uteri
Aspect: anatomical structure

Genes expressed here (1):
- Hspg2 (perlecan (heparan sulfate proteoglycan 2)): (TS28, immunohistochemistry) PMID:9337134
